Transcription factor: KLF7 (KLF transcription factor 7)
Species: Homo sapiens
Database: ChEA3 tissue library, upper GI
Content: genes co-expressed with the factor in samples of this tissue

Co-expressed genes (300):
RAB6B, STMN2, TUBA1A, TMEM59L, TUBB2B, DUSP26, STXBP1, TUBB3, GAP43, ELAVL4, APBA1, DLGAP2, DCX, RP11-514O12.4, CPNE2, ANK2, PRPH, TECTA, DPYSL2, CHRNA3, TMEM170B, SNCG, CHRNA7, SPRY4, CRMP1,
NSG1, FABP5P2, EEF1GP8, TEX56P, MTND4LP30, SCAMP5, RPL4P6, MAPT, GNAO1, CPNE8, CTD-2651B20.2, CD5, TGFBR1, JAKMIP3, KIF3C, INA, DCLK1, RP11-270C12.3, JAKMIP1, STAT5B, RTN1, AP000361.2, CPNE4, RPL5P11, DPYSL3,
ENO2, UCHL1, RPL7AP34, PLXNA4, RP5-1028K7.3, LONRF2, PHOX2A, NBEA, CRK, PCLO, TESPA1, REEP1, AKAP6, STMN4, MMD, NDST4, DLG2, SEMA4F, RP11-106J23.1, HPCAL4, RPL5P14, SCG2, KCNA2, MAP1B, CLCN4,
ATP1A3, MXRA7, BEX2, ARMH3, TUBB2A, FZD4, CHST8, ZNF429, SLC8A1, ATP11A, ECE2, MLLT11, BEX1, RP11-16E23.4, REEP2, ERC2, ZFAND4, KCNAB1, DNAJC6, RPS13P2, CRLF2, SYNGR3, RP11-2H8.4, PIANP, F12,
KCNQ5, DLX5, RPS2P24, SYT4, ABHD6, GOLGA7B, PDE11A, RPL7P9, PTPRG, HMX2, HPS6, HDAC4, DPYSL5, MAB21L1, RRAGD, MIA, PLPP7, GNG8, ACTN4P1, FSHR, OR13D1, NUS1P3, ELAVL3, SPATA31F1, RAP2CP1,
TBX2, RP11-173E2.1, MPRIPP1, OLFM1, LGMNP1, CCDC102A, VPS26C, AC104131.1, CTD-2554C21.1, UBASH3B, P2RY12, RNF216, RHOQP3, CYP2D8P, NOTO, NFU1P2, RPL37P15, MYEF2, SHF, SUSD1, LINGO3, RCC2P4, NALF1, GPR22, CCNI,
VAT1L, SEZ6L2, CYS1, MTATP6P2, STARD4, DYNC1I2, GUCA1B, FBP1, FOXO3B, ATP6V0A1, RTN4, ABLIM2, MAP2, TAFA5, FAM120A2P, GNPTAB, GNG2, RP11-477G18.2, FAIM2, NEUROD4, PRRX2, TAGLN3, CR848007.5, LHFPL4, CABCOCO1,
HRH3, CR769776.3, CAB39L, CNTNAP4, SMIM13, RP1-28C20.1, PCSK1N, RBMX, FBLL1, AC005086.2, CHODL, GJD3, TMEFF2, NR2C2, MOAP1, RP11-805F19.4, ZSCAN32, RP11-572F4.1, ACP2, HAND2, GABBR1, IQCJ, CACNA1B, DSCAM, RP5-877J2.1,
DENND4B, RP11-295B17.6, RBM24, RNASEK-C17orf49, NGB, AC004987.9, ZNF319, FIMP1, SOX18, CACNB3, ZNF540, RIMKLBP2, SYNE3, PCBP4, CLTCL1, KLC1, MAGED4B, VIP, MPP2, RABGGTB, RP11-475I24.1, RP11-140L24.3, STIMATE-MUSTN1, STH, RAB3C,
H2BC21, C14orf132, AP000563.2, YWHAH, NPTXR, TBCB, FIGN, SLC5A7, PMS2CL, AF186192.5, GPR27, BNC2, ABL1, SEZ6L, MTND5P11, DKK3, MYT1, RP11-540D14.8, L1CAM, AC002400.1, PTPN21, DTNA, COX7CP1, RBMX2P3, MTCO1P12,
RAPGEF6, SLCO1C1, UBE2L6, PCCB, PHOX2B, TSPAN7, RPL29P24, RP11-64K12.1, GAPDHP63, BTBD8, PKIA, TMEM100, WDSUB1, DNER, MFHAS1, RPL23A, GAL, PPP2R2B, NRGN, STMN1, C11orf87, SERPINA5, CYFIP2, NKAIN1, HNRNPLP2,
CADM1, ZSWIM6, SURF2, CRIP2, HAUS6P1, ATP2B3, FAM219A, FMN1, CAMK1G, ALK, JAKMIP2, ZNF704, CLCF1, FAM197Y7, NICOL1, XPR1, FXYD7, HMGN2P3, ASCL1, BEX5, MCTS2, CRABP1, MYT1L, APLP1, PARD6A
